CLORAZEPATE
Homo sapiens, Harmonizome dataset DGIdb Drug Targets 2026

Link: https://dgidb.org/results?searchType=drug&searchTerms=CLORAZEPATE
Set type: drug
Association: protein-drug associations by data aggregation and curation
Measurement: association by data aggregation

Genes (20):
- TSPO (translocator protein)
- GABRR2 (gamma-aminobutyric acid type A receptor subunit rho2)
- GABRR3 (gamma-aminobutyric acid type A receptor subunit rho3)
- GABRR1 (gamma-aminobutyric acid type A receptor subunit rho1)
- GABRQ (gamma-aminobutyric acid type A receptor subunit theta)
- GABRE (gamma-aminobutyric acid type A receptor subunit epsilon)
- GABRG1 (gamma-aminobutyric acid type A receptor subunit gamma1)
- GABRD (gamma-aminobutyric acid type A receptor subunit delta)
- GABRB3 (gamma-aminobutyric acid type A receptor subunit beta3)
- GABRB1 (gamma-aminobutyric acid type A receptor subunit beta1)
- GABRG2 (gamma-aminobutyric acid type A receptor subunit gamma2)
- GABRP (gamma-aminobutyric acid type A receptor subunit pi)
- GABRB2 (gamma-aminobutyric acid type A receptor subunit beta2)
- GABRG3 (gamma-aminobutyric acid type A receptor subunit gamma3)
- GABRA4 (gamma-aminobutyric acid type A receptor subunit alpha4)
- GABRA6 (gamma-aminobutyric acid type A receptor subunit alpha6)
- GABRA3 (gamma-aminobutyric acid type A receptor subunit alpha3)
- GABRA2 (gamma-aminobutyric acid type A receptor subunit alpha2)
- GABRA5 (gamma-aminobutyric acid type A receptor subunit alpha5)
- GABRA1 (gamma-aminobutyric acid type A receptor subunit alpha1)
